Organism: Macaca mulatta
Source: Gene Ontology annotations
Aspect: biological process
Evidence codes: IBA biological aspect of ancestor; IEA electronic annotation

Genes annotated directly (5):
- A0A1D5RAZ7: involved in, IBA
- CLCC1 (chloride channel CLIC like 1): involved in, IBA; IEA
- HERPUD1 (homocysteine inducible ER protein with ubiquitin like domain 1): involved in, IBA; IEA
- SELENOK (selenoprotein K): involved in, IBA
- TMCO1 (transmembrane and coiled-coil domains 1): involved in, IEA; IBA

Genes annotated directly: involved in, IEA (9):
- ATP2A2
- BAK1 (BCL2 antagonist/killer 1)
- CCDC47 (coiled-coil domain containing 47)
- KCNK16 (potassium two pore domain channel subfamily K member 16)
- KCTD17 (potassium channel tetramerization domain containing 17)
- LOC114675515
- PACS2 (phosphofurin acidic cluster sorting protein 2)
- PML (PML nuclear body scaffold)
- WFS1 (wolframin ER transmembrane glycoprotein)

Further genes annotated to more specific terms (5):
DMTN, RAP1GDS1, ATP2A1, THADA, TGM2

GO term: endoplasmic reticulum calcium ion homeostasis
Any process involved in the maintenance of an internal steady state of calcium ions within the endoplasmic reticulum of a cell or between the endoplasmic reticulum and its surroundings.
Identifier: GO:0032469
Synonyms: calcium ion homeostasis in endoplasmic reticulum; calcium ion homeostasis in ER; endoplasmic reticulum calcium ion concentration regulation; ER calcium ion concentration regulation; ER calcium ion homeostasis; regulation of calcium ion concentration in endoplasmic reticulum
Parent terms: is a intracellular calcium ion homeostasis
Child terms with annotated genes: positive regulation of endoplasmic reticulum calcium ion concentration (2); negative regulation of endoplasmic reticulum calcium ion concentration (4); smooth endoplasmic reticulum calcium ion homeostasis (1)
